Organism: Caenorhabditis elegans
Source: GTRD 18.06
Method: at least one ChIP-seq meta-cluster of the factor in the promoter, -1000 to +100 bp from the transcription start site

Bound genes (61):
C09H10.5, cit-1.2, ift-43, rgr-1, Y108G3AL.10, eif-3.C, K08F11.6, set-26, ahsa-1, F09E5.10, cfap-36, arx-5, thoc-3, fbxb-69, W04A8.6, gpr-2, mbk-1, pbs-4, fitm-2, ubc-6, F09E5.8, C09H10.9, Y46G5A.18, mdt-26, ciao-1,
psf-1, tsr-2, mrpl-44, fce-2, nol-16, T16G12.3, mdt-8, pqn-80, fem-1, C16C4.18, R53.4, drp-1, cdk-12, pro-1, plrg-1, npp-23, cit-1.1, aka-1, R148.3, ttc-4, enu-3.6, lep-2, ZK643.5, ZK484.6, sec-12,
R53.9, eif-3.B, mrps-31, Y62F5A.12, wdr-46, Y54E10A.10, F10D11.2, fut-3, spd-2, F26G1.1, rpn-11

Factor: htz-1 (Histone H2A.V)
